Other semaphorin interactions
Rattus norvegicus, Reactome, Enrichment Map gene sets

Identifier: 10185291
Note: members projected from human orthologs

Genes (14):
- Cd72 (Cd72 molecule)
- Plxna1 (plexin A1)
- Plxnb3 (plexin B3)
- Plxnc1 (plexin C1)
- Plxnd1 (plexin D1)
- Ptprc (protein tyrosine phosphatase, receptor type, C)
- Sema3e (semaphorin 3E)
- Sema4a (semaphorin 4A)
- Sema4d (semaphorin 4D)
- Sema5a (semaphorin 5A)
- Sema6d (semaphorin 6D)
- Sema7a (semaphorin 7A (John Milton Hagen blood group))
- Trem2 (triggering receptor expressed on myeloid cells 2)
- Tyrobp (transmembrane immune signaling adaptor Tyrobp)
